lipoyltransferase activity
Mus musculus, Gene Ontology annotations

Catalysis of the reaction: (R)-lipoyl-5'-AMP + L-lysyl-[lipoyl-carrier protein] = (R)-N6-lipoyl-L-lysyl-[lipoyl-carrier protein] + AMP + 2 H+.

Identifier: GO:0017118
Parent terms: is a acyltransferase activity, transferring groups other than amino-acyl groups
Aspect: molecular function
Evidence codes: IBA biological aspect of ancestor; IEA electronic annotation; ISS sequence or structural similarity

Genes annotated directly (1):
- Lipt1 (lipoyltransferase 1): enables, ISS; IBA; IEA
